Organism: Homo sapiens
Source: Harmonizome dataset DisGeNET Gene-Disease Associations
Set type: disease
Association: gene-disease associations curated from genetic association studies
Measurement: genetic association by data aggregation from genome-wide association and other genetic association studies

Genes (115):
AP2A2, ATF6, CAMP, CARMIL2, CCDC39, CCDC40, CCL11, CCNO, CCR3, CFAP221, CFAP298, CFAP300, CFTR, CHID1, CHRNA3, CRACR2B, CRAT, CRP, CSMD1, CTLA4, CXCL8, CYP2B6, CYS1, DNAAF1, DNAAF11,
DNAAF19, DNAAF2, DNAAF3, DNAAF4, DNAAF5, DNAAF6, DNAH1, DNAH11, DNAH5, DNAI1, DNAI2, DNAJB13, DNAL1, DNMT3B, DRC1, DRC2, DRC4, ELANE, EPHX1, FAM13A, FEV, FZD8, GAS2L2, GIT1, GSTM1,
GSTM2, GSTP1, GSTT1, HDAC2, HLA-A, HPD, HSPA4, HYDIN, ICAM1, IFNA1, IFNA13, IL10, IL13, IL15, IL33, IL4, IL5, IL9, IL9R, LEP, LEPR, LRRC56, LTB, MARCKS, MCIDAS,
MMP9, MPO, MUC5AC, NME8, NOS2, NPY, NR3C1, ODAD1, ODAD2, ODAD3, ODAD4, OFD1, PDE4A, PPP1R2C, PTCH1, PTPRC, RPGR, RSPH1, RSPH3, RSPH4A, RSPH9, SCGB1A1, SCNN1A, SCNN1B, SCNN1G,
SERPINA1, SFTPD, SLC7A1, SPAG1, STK36, THBD, TIMP1, TNF, TP53, TRPV6, VEGFA, VIP, VIPR1, ZBTB24, ZMYND10

Set: Bronchitis, Chronic
Link: https://www.disgenet.org/browser/0/1/0/C0008677
